Organism: Mus musculus
Source: miEAA, GO Annotations indirect mature

microRNAs (1):
- mmu-miR-340-5p

microRNA set: fatty acid primary amide biosynthetic process (GO:0062112)
